Organism: Arabidopsis thaliana
Source: miEAA, GO Annotations indirect mature

microRNAs (1):
ath-miR397a

microRNA set: plant-type secondary cell wall biogenesis (GO:0009834)
